# Renal Hypodysplasia/Aplasia 4

Organism: Rattus norvegicus
Source: Rat Genome Database disease ontology annotations
Evidence codes: ISO sequence orthology

This disease is characterized by bilateral renal agenesis, with severely reduced to absent amniotic fluid during pregnancy. Caused by homozygous mutation in the GFRA1 gene on chromosome 10q25.

Genes annotated directly (1):
- Gfra1 (GDNF family receptor alpha 1): ISO from OMIM; ISO from ClinVar PMID:25741868

Identifier: DOID:9005365
Synonyms: GFRA1-RELATED CONDITION; RHDA4
Parent terms: is a renal agenesis
